Organism: Rattus norvegicus
Source: Gene Ontology annotations
Aspect: biological process
Evidence codes: ISO sequence orthology

Genes annotated directly (1):
- Lgals5 (galectin 5): involved in, ISO

GO term: positive regulation of activated T cell autonomous cell death
Any process that activates or increases the frequency, rate or extent of activated T cell autonomous cell death.
Identifier: GO:0070241
Synonyms: positive regulation of activated T lymphocyte autonomous cell death; positive regulation of activated T-cell autonomous cell death; positive regulation of activated T-lymphocyte autonomous cell death; up regulation of activated T cell autonomous cell death; up-regulation of activated T cell autonomous cell death; upregulation of activated T cell autonomous cell death
Parent terms: is a positive regulation of immune system process; is a positive regulation of T cell apoptotic process; is a regulation of activated T cell autonomous cell death
Regulates: positively regulates activated T cell autonomous cell death
